Organism: Homo sapiens
Source: BloodGen3 blood transcription modules
Method: co-expression across 16 blood transcriptome conditions

Genes (16):
MORF4L2, RPL9, WTAP, ERP29, ARMCX6, RNASE6, FBXO8, LOC646567, G3BP2, ALG13, EBPL, LAIR2, PRNP, EXOSC3, SLBP, ENSA

Module: M14.57 Protein modification
Module aggregate: A24
